# MLMA

Organism: Homo sapiens
Source: Harmonizome dataset COSMIC Cell Line Gene CNV Profiles
Set type: cell line
Association: gene-cell line associations by copy number variation of gene across cell lines
Measurement: copy number variation by microarray

cell line derived from haematopoietic_and_lymphoid_tissue (Catalogue of Somatic Mutations In Cancer)

High copy number (248):
PCBD2, SEC24A, PITX1, MIR4461, DDX46, CAMLG, C5orf24, CATSPER3, MACROH2A1, TXNDC15, LOC339803, MIR3921, DEMA1, CMSS1, MIR548G, PEX13, COL8A1, SANBR, USP34, REL, SNORA70B, LINC00879, PUS10, AHSA2P, XPO1,
PAPOLG, LOC100630923, ORAI2, LOC100289561, PRKRIP1, ALKBH4, MIR4653, ZNHIT1, VGF, NAT16, PLOD3, FIS1, MOGAT3, CLDN15, AP1S1, TRIM56, SERPINE1, MEPCE, PMS2P1, MCM7, TRIP6, GAL3ST4, STAG3, CASTOR3P, TSC22D4,
POP7, AP4M1, AGFG2, GNB2, TFR2, MIR106B, SAP25, EPO, ZSCAN21, EPHB4, MIR93, TAF6, PPP1R35, LRCH4, MIR25, MIR4658, COPS6, PCOLCE-AS1, ZNF3, UFSP1, ZAN, SLC12A9, MUC3A, MUC3B, GPC2,
FBXO24, TRAPPC14, LAMTOR4, PILRA, PILRB, ACTL6B, GIGYF1, SRRT, MUC17, LDB3, SPDYE3, NYAP1, PCOLCE, PVRIG, MBLAC1, ZCWPW1, MOSPD3, SPACDR, ACHE, MUC12, CNPY4, AZGP1P1, ZKSCAN1, AZGP1, BUD31,
ATP5MF-PTCD1, CYP3A43, CYP3A4, PTCD1, CYP3A7, CYP3A7-CYP3A51P, ZBED8L, CPSF4, ZSCAN25, ZNF394, ATP5MF, OR2AE1, TRIM4, ZNF789, ZKSCAN5, CYP3A5, GJC3, ZNF655, MIR3609, NPTX2, ARPC1A, TRRAP, PDAP1, MYH16, ARPC1B,
TMEM130, BRI3, BAIAP2L1, KPNA7, GRM3, SMURF1, ASNS, MGC72080, OCM2, SAMD9, SAMD9L, MGC16142, ERVW-1, ANKIB1, CYP51A1, TFPI2, LRRD1, SEM1, LOC100506136, GATAD1, HEPACAM2, KRIT1, RBM48, GNG11, PEX1,
BET1, MIR4652, DLX5, GNGT1, COL1A2, DLX6, FAM133B, SDHAF3, DLX6-AS1, TAC1, CASD1, SLC25A13, PON2, PDK4, PON3, PON1, PEG10, SGCE, ASB4, VPS50, DYNC1I1, CALCR, MIR489, MIR653, CDK6,
PPP1R9A, FXYD2, TMPRSS13, FXYD6-FXYD2, FXYD6, JAML, IL10RA, DSCAML1, CD3D, CD3E, CD3G, FILIP1L, ATP5MG, TMPRSS4, SCN2B, MPZL2, SMIM35, MPZL3, SCN4B, UBE4A, FOXR1, CENATAC, CXCR5, MIR3656, LOC100131626,
VPS11, MIR4492, HMBS, RPS25, TRAPPC4, HYOU1, UPK2, SLC37A4, DDX6, RPL23AP64, BCL9L, MYL10, ARCN1, IFT46, PHLDB1, TMEM25, SH2B2, TTC36, KMT2A, SPDYE6, TREH, NRXN1, MIR4285, CUX1, VGLL3,
CDH20, COL26A1, RELCH, TNFRSF11A, LOC100996669, PIGN, PHLPP1, RNF152, ZCCHC2, SERPINB3, VPS4B, KDSR, SERPINB4, SERPINB5, SERPINB11, BCL2, SERPINB13, SERPINB12, BHLHA15, CNTN5, TECPR1, LMTK2, MIR591

Low copy number (36):
- ERC2-IT1 (ERC2 intronic transcript 1)
- MIR3938 (microRNA 3938)
- CACNA2D3 (calcium voltage-gated channel auxiliary subunit alpha2delta 3)
- LRTM1 (leucine rich repeat transmembrane protein 1)
- TASOR (transcription activation suppressor)
- ASB14 (ankyrin repeat and SOCS box containing 14)
- DNAH12 (dynein axonemal heavy chain 12)
- CACNA2D3-AS1 (CACNA2D3 antisense RNA 1)
- CCDC66 (coiled-coil domain containing 66)
- WNT5A (Wnt family member 5A)
- IL17RD (interleukin 17 receptor D)
- SPATA12 (spermatogenesis associated 12)
- ESRG (embryonic stem cell related)
- ARHGEF3-AS1 (ARHGEF3 antisense RNA 1)
- HESX1 (HESX homeobox 1)
- APPL1 (adaptor protein, phosphotyrosine interacting with PH domain and leucine zipper 1)
- ARHGEF3 (Rho guanine nucleotide exchange factor 3)
- RALYL (RALY RNA binding protein like)
- LRRCC1 (leucine rich repeat and coiled-coil centrosomal protein 1)
- MMP16 (matrix metallopeptidase 16)
- CA1 (carbonic anhydrase 1)
- CA13 (carbonic anhydrase 13)
- CA3 (carbonic anhydrase 3)
- RBIS (ribosomal biogenesis factor)
- CA2 (carbonic anhydrase 2)
- E2F5 (E2F transcription factor 5)
- ADAMTS9 (ADAM metallopeptidase with thrombospondin type 1 motif 9)
- MIR548A2 (microRNA 548a-2)
- ADAMTS9-AS2 (ADAMTS9 antisense RNA 2)
- ERC2 (ELKS/RAB6-interacting/CAST family member 2)
- MAGI1 (membrane associated guanylate kinase, WW and PDZ domain containing 1)
- UGT2B28 (UDP glucuronosyltransferase family 2 member B28)
- FAM30A (family with sequence similarity 30 member A)
- ADAM6 (ADAM metallopeptidase domain 6 (pseudogene))
- OR2T11 (olfactory receptor family 2 subfamily T member 11)
- OR2T10 (olfactory receptor family 2 subfamily T member 10)
